Organism: Dictyostelium discoideum
Source: Gene Ontology annotations
Aspect: molecular function
Evidence codes: IBA biological aspect of ancestor; IDA direct assay; IEA electronic annotation

Genes annotated directly (2):
- DDB_G0285927 (aminoadipate-semialdehyde dehydrogenase-phosphopantetheinyl transferase): enables, IDA PMID:21931666; IEA; IBA
- DDB_G0275923 (hypothetical protein): enables, IDA PMID:21931666; IEA

GO term: holo-[acyl-carrier-protein] synthase activity
Catalysis of the reaction: CoA + substrate-serine = adenosine 3',5'-bisphosphate + substrate-serine-4'-phosphopantetheine. The transfer of the 4'-phosphopantetheine (Ppant) co-factor from coenzyme A to the hydroxyl side chain of the serine residue of acyl- or peptidyl-carrier protein (ACP or PCP) to convert them from the apo to the holo form.
Identifier: GO:0008897
Synonyms: 4'-phosphopantetheinyltransferase activity; alpha-aminoadipate reductase phosphopantetheinyl transferase activity; phosphopantetheinyltransferase activity
Parent terms: is a phosphotransferase activity, for other substituted phosphate groups
